Organism: Homo sapiens
Source: miEAA, NPInter mature

microRNAs (38):
hsa-miR-1-3p, hsa-miR-1225-3p, hsa-miR-1283, hsa-miR-149-3p, hsa-miR-19a-3p, hsa-miR-19b-1-5p, hsa-miR-203a-3p, hsa-miR-206, hsa-miR-21-3p, hsa-miR-22-3p, hsa-miR-3065-3p, hsa-miR-30a-3p, hsa-miR-30b-3p, hsa-miR-30c-1-3p, hsa-miR-30d-3p, hsa-miR-30e-3p, hsa-miR-3134, hsa-miR-3138, hsa-miR-320a-3p, hsa-miR-320b, hsa-miR-320c, hsa-miR-320d, hsa-miR-330-3p, hsa-miR-33b-3p, hsa-miR-466,
hsa-miR-493-3p, hsa-miR-495-3p, hsa-miR-519e-3p, hsa-miR-520d-3p, hsa-miR-524-3p, hsa-miR-539-5p, hsa-miR-568, hsa-miR-613, hsa-miR-7-1-3p, hsa-miR-7-2-3p, hsa-miR-9-3p, hsa-miR-99a-3p, hsa-miR-99b-3p

microRNA set: PHF2
